# female reproductive system

Organism: Homo sapiens
Source: Harmonizome dataset TISSUES Experimental Tissue Protein Expression Evidence Scores
Set type: tissue
Association: protein-tissue associations by integrating evidence from experimental studies
Measurement: association by data aggregation

The internal and external reproductive organs in the female. (BRENDA Tissue and Enzyme Source Ontology, BTO_0000083)

Genes (1642):
CIBAR1, DDI1, EEF1A1, GOLGB1, NRIP1, VPS26C, HSPG2, FLNA, APOB, PRPF8, TXNL4A, ACTB, EIF3A, GCN1, FLNB, FLNC, ITIH1, VCL, UTRN, NKTR, GCC1, GPI, KTN1, NHERF4, NCF1,
PAICS, NFE2L1, RNF17, AHNAK, CLTC, AHNAK2, UBE2Q2, FBL, ITGA3, ITGA5, ITGA6, ITGAV, CRTAP, CFI, CFD, CFB, AAAS, SIDT2, ABCE1, PRKAR2A, MAGT1, VMP1, TIMM44, ERGIC3, ERGIC1,
CALM2, CALM3, SPG21, CALM1, GSDMD, DLGAP4, DMRTB1, MYDGF, CHMP3, CHMP5, HOXA10, JPT1, ENTPD6, LPCAT3, TAGLN, ALPP, SEC61A1, DDIT4, GOLGA8A, ATP5F1C, NPC2, DAG1, SGSM3, KDM1A, BTG1,
GGA1, PSMB7, PSMB6, PSMB5, PSMB4, PSMB2, PSMB1, LMBR1L, VPS13D, TAP1, MACROD1, SELENOF, PHAX, COBLL1, DENND2B, ST7, STS, PPP3CB, RPL12, IFT88, GPATCH2, MTCH2, MTCH1, TIAL1, NBL1,
DRC7, SMPD4, ENO1, ANKFY1, MCL1, SORBS2, ODC1, FKBP10, BCLAF1, PLA2G6, GHITM, CSHL1, FKBP1A, MAP1B, MAP1S, RPL18A, EPB41L3, EPB41L2, ACSS2, ACSS1, GSDME, WNT2, PCNA, PCNP, C14orf119,
ILF3, ILF2, PPT1, SAFB, NGLY1, LMX1A, ADAM12, ADAM15, G3BP1, PLTP, CDC37, VPS28, DYNC1I2, LAMB1, LAMB2, ATP7A, MGA, ADSS2, SAMD4A, ADSL, SAMD4B, GAS2L1, JPT2, RSRC2, NUP107,
CDC42EP3, CDC42EP4, ABI2, ABI1, TIMP1, NUCKS1, XRCC5, XRCC6, ELAC2, OPTN, FTL, CYFIP1, NUP188, GLT8D1, MRGPRF, SERPINB2, SERPINB6, EXD2, ELP3, ELP2, KLHDC2, KLHDC3, SPATA13, SPATA18, HLA-B,
HLA-A, MMS19, ZNF410, GLIPR1, RASA1, RASA3, ACTN1, BEX3, ACTN4, EZR, ABLIM1, RAB6A, GDI2, GDI1, SPART, HGSNAT, SERF2, SLC35F5, TSPAN13, TSPAN14, SYNCRIP, ALG8, PDXK, IQCN, KLHL10,
KLHL12, MEAF6, AZIN1, NOTCH2, SNRPD2, LGMN, ADIPOR2, ADIPOR1, MARK3, TPD52L2, WDR11, USP9X, PLOD3, APEH, KCTD12, KCTD10, KCTD19, SLC25A37, SLC25A39, TUBA1C, TUBA1B, TUBA1A, PCID2, POMT1, STOM,
NPLOC4, SSRP1, GPC3, ANAPC5, PSMD11, PSMD10, PSMD13, RTF2, EXOSC10, MOB4, CALR, CALU, CHPF, DHX29, ZFHX4, RFC2, DHX40, PFN2, PPA1, NUP62, NFYC, CCNI2, CYTH3, CYTH2, PAM,
DCN, DCC, ARCN1, TLE5, PPP6C, INTS11, PDHA1, RFPL4A, CALCOCO1, CALCOCO2, RGS5, MRPS6, IFI30, CD24, NKIRAS2, PSG9, PSG6, PSG4, PSG5, PSG2, PSG3, PSG1, LSM4, PLCD1, SOS1,
CAB39, CKMT1B, ISYNA1, COX7A2L, SMARCC2, SMARCC1, LHX2, SLC38A7, SLC38A1, SLC38A2, YBX1, YBX3, YBX2, STIP1, CDIPT, NCOA1, NCOA4, FBN1, IDI1, UBXN11, UBA52, NID1, HNRNPAB, HNRNPA3, HNRNPA0,
HNRNPA1, HSPD1, TYMS, TYMP, WWP1, TPI1, CTSK, CTSL, CTSA, CTSB, CTSC, CTSD, PDPN, TMEM94, WASHC5, UBA2, UBA3, UBA1, PWP2, PWP1, PHF23, GLUL, GNS, JARID2, NT5C1B,
IP6K2, IP6K1, ACOT13, RPGRIP1, NACA, SYNGR2, USP10, USP11, USP16, USP14, UBAC2, UBAC1, SUPT5H, FXR1, RHBDD2, CHCHD2, RPL7A, VWF, NDE1, NUDC, DYNLT1, STRAP, STRA6, SIGLEC14, KIFC3,
SYNPO2, CNBP, YWHAQ, YWHAH, YWHAB, YWHAE, PLD3, ACSBG2, TSLIG3A, RPSA2, RUSC1, PPIF, PPIE, PPIB, PPIA, NAA50, RBM23, ARL1, RRM2, RRM1, TSR1, SRSF11, SRSF10, NECTIN3, RWDD2B,
GFM1, SLC4A2, DCTN2, DCTN1, DCTN4, DCTN5, RPS4Y1, MXRA8, ITGB1, ITGB2, ITGB5, ITGB4, RAN, EXT2, MAOA, HNRNPR, C1QBP, HNRNPL, ABCB6, SNRNP200, HERC2, PRR30, MKNK2, MKNK1, IFNB1,
ANTXR1, MAP4, CAMLG, YY1AP1, HLA-DQA1, HK1, PDHB, GATD3, AARS1, XBP1, PEF1, C2orf42, GDAP2, TUG1, CDCA8, RELA, HDGF, CRISPLD2, UBE2R2, DIPK1B, COPS8, COPS2, COPS3, COPS6, COPS4,
COPS5, FDFT1, IGF2, SSB, FAM168B, TEX10, ENO2, DYNLL1, GPS1, GLO1, CARHSP1, TTC17, TTC12, PTDSS1, OBSL1, SFRP2, SFRP4, TP53I11, COL1A2, WAPL, EIF1B, EPCAM, COL6A1, WBP2, WBP1,
COL6A2, MORF4, PCM1, TGFB1I1, RNF126, RNF123, RTRAF, DNPEP, SIAH1, DDX24, P2RX5, HSPBP1, DIS3, BAP1, SHARPIN, FBH1, UBE2J2, BPNT2, CHKB, MAPK1IP1L, DST, DSP, THBD, ZNF83, CAPZA2,
CAPZA1, TRPC4AP, CPVL, RPL37A, NFATC4, AP2B1, SRRT, PVR, KISS1, SNW1, CDK20, OCIAD1, SH3GLB1, SH3GLB2, CHERP, TCL6, MYADM, FOS, SEC14L1, UPF1, KRT6A, COMT, EFHD1, AEBP1, LTA4H,
AKR1B1, MROH7, SOD2, SOD1, RANGAP1, VWA1, ISLR, NIT1, NUP153, NUP155, CARS2, MAPK1, STAT5B, CREB3L2, SERPINA3, SERPINA4, SERPINA5, FOXRED2, FOXRED1, ANP32E, ANP32B, ANP32A, MUC15, RUBCN, LMOD1,
DAB2, RAB5A, RAB5C, RAB5B, BUB1, BUB3, NUPR1, NASP, OGT, SLC35H1, KRI1, AUP1, CLDND1, RIC8A, PHF8, PHF7, PHF1, RPS27, RPS24, RPS25, RPS23, RPS20, RPS29, CHMP1A, PREB,
TMBIM6, TMBIM1, GLG1, ENTPD1, ODF2, CGB5, EMP1, TMSB4X, CCDC25, CDKN3, UBE2G2, CEBPZ, APBB3, WDR6, WDR1, IRGC, CCNDBP1, NREP, ATP6V1E1, PRMT2, HSD17B1, HSD17B2, HSD17B4, PEBP1, PROSER1,
SLC29A1, CBX5, CBX3, SHOC2, ERCC3, PFKP, PFKM, PFKL, THOP1, SSR1, SSR2, SSR3, SSR4, FASTK, HM13, PGK2, PGK1, BECN1, OXA1L, SLC12A4, CHURC1, TBC1D9B, CDH11, CREG1, CKAP2,
CKAP5, BCL2L1, ITSN1, AFAP1L2, PCMT1, OS9, DNAAF8, TMEM50A, TMED5, TMED4, TMED2, ARPP19, HNRNPU, TMED9, HNRNPK, FASN, HNRNPM, HNRNPC, HNRNPD, HNRNPF, TADA3, CD55, CD59, SRP54, SPATA2,
SPATA6, SPATA4, CTBP1, CTBP2, GTF3C5, CD99L2, GART, GARS1, NAXD, CHID1, EWSR1, ARL2BP, SH3BGRL, SERINC1, SERINC3, SERINC2, PINK1, OTUB1, DCAF7, DCAF6, DCAF5, DCAF8, POLR3H, DNMT1, RBCK1,
HMGCS1, ELAPOR1, OAZ2, OAZ3, OAZ1, KRAS, EEF1G, EEF1D, RPL8, RPL9, RPL6, RPL4, RPL5, RPL3, FEN1, SCD, ACO2, TMEM69, ITM2C, ITM2A, RPL7, OLFML3, BRWD1, PRM1, PRM2,
PDXDC1, MIEF1, TBC1D10A, IGHG1, CAMK2G, ZSCAN18, WDR45, WDR46, WDR48, C5orf24, MKRN1, ACO1, MKRN2, PBK, MCAM, ITM2B, KLF6, ZNF540, VPS29, RARS1, PCYT2, PHGDH, PTGES3, CCAR1, MTREX,
NOP14, AMOTL2, VPS52, DNAJC10, DNAJC11, EPRS1, NUP214, TPGS2, KIAA0319L, ECH1, HARS1, NOP53, RNFT1, HBP1, DHX16, DHX15, LEPROT, DGCR2, UBE3A, MTFR1, GET4, GLOD4, NAA20, TBC1D13, TBC1D17,
TBC1D15, HSPA1B, HSPA1A, HSPA13, SCFD1, NR2C2AP, LAPTM4A, LAPTM4B, ESYT1, ESYT2, GPBP1, MTHFD2, PRSS8, RB1, MAT2A, KNL1, POM121, RACK1, FHL2, FHL1, FTH1, GATAD2A, ARL4A, SPOP, DARS1,
GLRX3, PIH1D1, S100A11, S100A10, GRK5, KLHL9, TCTN3, TCTN1, TNXB, TNXA, BSCL2, SYNE2, UBQLN1, ULK4, UBL3, HSD17B12, PRKCSH, PSMD8, PSMD4, PSMD6, PSMD1, PSMD3, PSMD2, COPS7B, COPS7A,
DKK3, CERKL, CEP350, YEATS2, CNPPD1, TUBB, HDAC1, HDAC2, HDAC7, HDAC6, TRAPPC12, PI4KAP2, MAP3K11, PHKB, CTNNA1, TOMM40, ATP2C1, MAN1A2, ATIC, PIK3IP1, RSL1D1, POLE3, COL18A1, NMT1, PTTG1IP,
UBE2L3, STT3B, SLC13A3, PLAT, ZC3H13, ZC3H14, DHX9, NUP98, XPC, GRINA, NUP93, GTSE1, B2M, PSAP, NOP2, LRPAP1, SMAD3, PLRG1, TCEA2, TCEA1, CNTF, PNP, PNN, SYPL1, RFX4,
RFX5, APP, RFX2, ADNP, IGFBP2, IGFBP3, IGFBP1, IGFBP7, IGFBP4, IGFBP5, APLNR, TXNIP, CLIC4, CLIC1, SBDS, AP2A2, RRP7A, BRDT, BRD8, BRD4, BRD2, BRD3, SUPT20H, AKIRIN2, AKIRIN1,
ASAP1, CSNK1G2, ANKLE2, SRRM1, SRRM2, TM2D2, ARHGAP28, DYNC1LI2, EFHC1, SPG7, SCAF11, GNA14, GNA12, MFGE8, OGDH, DAZL, PEG10, H3-3B, H3-3A, CUX1, CSNK1A1, RAP1B, LDLR, UBFD1, MYF5,
MYF6, CAVIN3, MYOD1, SULF1, TFG, LRRC41, FNDC4, ATP6V0A1, ATP5F1A, MATN2, LMNA, BDH2, GULP1, GGPS1, MARCKS, TMEM109, FOXH1, STAT6, FRZB, HLTF, KRT7, KRT8, MOGS, SPTBN1, TFAP2A,
CRABP2, RPA2, REC8, CHMP2B, PHC1, PHC2, H2AZ2, H2AX, MACROH2A1, H2AZ1, H2AJ, BAIAP2, POLDIP3, ALDH18A1, NUP85, YTHDF2, GLB1, UBE2D2, UBE2D3, EDNRA, SAP130, APOD, APOE, VCF1, PREPL,
MBOAT2, MBOAT7, CDCA7L, MORC2, LGALS3BP, RNF19A, TRIP6, NEK4, DHPS, NDFIP2, HP, LETMD1, TRMT2A, ECE1, AURKA, AURKC, ACADVL, CAV1, SARNP, SKAP2, PITPNA, PITPNB, LMNB2, MRPS27, JMJD4,
ZHX3, JMJD8, SIGMAR1, HS3ST1, ZNHIT3, TTYH2, FBXL5, DES, DEK, ESAM, ACE, ATP5PO, ATP5F1B, MPZL2, MPZL1, CLPB, NHERF1, SLC40A1, CPD, KRT17, KRT13, KRT19, KRT18, MIA3, NBPF1,
TM9SF4, TM9SF1, TM9SF3, TM9SF2, MEPCE, ACAA1, ARIH2, ARIH1, CMTM2, CMTM3, CMTM6, NDUFA13, GNG2, FUS, SMARCE1, CLK1, CLK2, CLK3, MTOR, ELN, IGHV1-69, HSF1, KPNA6, KPNA4, KPNA3,
KPNA2, KPNA1, B4GALT1, B4GALT3, B4GALT4, CYP19A1, PPP2R1B, ZMYND12, ZMYND10, ZMYND11, HSPB7, HSPB1, HSPB8, PBXIP1, BOLL, PEDS1, TAF7, HMOX1, FOSB, ALG9, PDCD4, HDLBP, KARS1, ITPRID2, ATP5IF1,
PRNP, TMEM59, ZNF672, ACLY, MGST3, LSR, LSS, PISD, VAPA, SPATA31G1, ACTR10, EIF4E2, ACTR1A, WDR77, PRPF3, PRPF6, CREM, AIDA, TMSB10, QSOX1, AGRN, NDC1, TRIM28, TRIM29, GNPAT,
PPDPF, BAG3, BAG1, BAG6, BAG5, ATXN10, MYL12B, MYL12A, TMPO, ECM1, NAP1L1, NAP1L4, KANK2, CANX, ABHD8, MYLIP, ABHD2, TWF1, GTF3A, FAM120A, USO1, PSPC1, PTPA, CSF3R, PTGDS,
TBC1D23, TBC1D25, ANKRD36, PRAME, AK2, TBCD, TBCB, BCKDK, EXOSC3, PAOX, SKP1, NOC2L, IFI16, TFIP11, LPAR6, LIMS1, SUN2, SUN1, SEC11A, USP22, ERP29, MAEA, MAEL, FAM53C, AHCY,
AOC3, TIMP3, TIMP2, DDX4, DDX5, DDX1, SLC7A8, HLA-C, SLC7A5, HLA-E, IPO9, IPO4, IPO5, NRBP1, RAB8A, SCPEP1, GABPB1, PAQR3, FADS1, FADS2, SIL1, PLOD1, RAD21, PAPPA, CEP70,
PRKRA, TSN, DLG5, SMG9, AP1S2, PELO, ARMCX3, FUT6, CGGBP1, FUT8, ATP5MF, SF1, DDX39B, DDX39A, PAFAH1B1, STARD10, CERCAM, NAE1, F13A1, NOP56, ETS2, MGAT1, MMP2, IRF2BP2, USP39,
USP32, USP34, SHMT2, PPFIBP2, BLTP3A, UBAP2L, SUPT7L, JUN, JUP, WARS1, LTAP1, CTNND1, ATL3, PIN1, NPAS2, MAN2B1, FSTL3, FSTL1, DPY19L2P2, UBB, UBC, ZBTB1, AKR1A1, RNF220, NBR1,
CASC3, TMX4, TMX1, TMX2, DAZAP2, CDC42SE2, PUM1, MRFAP1L1, TNFRSF10B, NUP88, ERAL1, LCP1, URGCP, OGA, PKM, ITPK1, NAPRT, ATP6V0C, LAMP2, LAMP1, NAT10, RPRD1A, RPRD1B, ASAH1, NCAPG,
CIAO1, NONO, PARP1, EIF3C, EIF3D, EIF3G, BCAS3, CD81, BNIP3L, ZBED5, LIMK2, BRI3, PTBP3, PTBP1, RFC3, PIK3R3, TICAM2, CGA, CGB3, REEP5, ARL6IP5, ARL6IP1, MYCBPAP, SEC31A, ANKRD7,
LONP1, RCC2, SQLE, SPTLC1, ABCD3, NUP133, NDUFAF7, NDUFAF3, PRKAR1A, PRKAR1B, NIPSNAP1, TIMM50, FAM182B, MSL3, PARPBP, TKT, TK1, MSLN, NDFIP1, CIB1, LY6G5B, MFN2, UQCRH, ATP6V0D1, PTPN1,
BTF3, AGBL5, GPNMB, PSMA2, AKAP8L, PSMA1, PSMA7, PSMA4, PSMA5, GUCD1, AGPAT5, AGPAT1, ANGEL1, EIF3CL, UBR4, CCNY, CCNC, CCNH, CCNI, NCKAP1, CDC25B, UAP1, CLPTM1L, PIAS2, PIAS4,
TEX30, GSTP1, SDHA, SDHC, SDHD, PSG11, SMG7, CAPZB, AHSA1, TOMM6, HMGB2, HMGB1, GEMIN4, MCRS1, TGM2, EIF3H, EIF3I, EIF3J, EIF3K, EIF3L, EIF3M, EIF3B, EIF3E, EIF3F, MKKS,
NOL11, RALY, RALB, DNAJB1, DNAJB6, RNF149, RNF141, GRSF1, SAE1, ATP6V1C2, PPP1R3E, VPS37A, RBM8A, CAST, TMSB15A, ANXA1, ANXA2, ANXA5, ANXA4, ANXA7, ANXA6, MEST, M6PR, MRGBP, PMS2,
OSER1, SLC19A1, NXF1, NXF3, FAF1, PGM1, PGM3, CDC20, RPL35A, PPP1R12A, BCAP31, VPS35, VPS39, PXN, THY1, TARDBP, MMP11, RIOK3, PFN1, HYOU1, DDX56, GATC, EGLN2, DNAH8, ETF1,
GNB1, GNB2, GTF2A2, CALD1, CSTF1, SYMPK, CLN3, PRELID1, PPP6R2, PPP6R3, PPP6R1, PXDN, LANCL1, NPEPPS, RAB7A, EFEMP1, DEPP1, HNRNPH1, HNRNPH3, HNRNPUL1, PAIP2, DCAF12, DCAF11, TCF12, UROD,
RPRD2, KLHL21, POLL, CDC23, EI24, PRC1, PRCC, PRCP, NUDT21, SPIN1, IFT57, LPP, GLE1, JAM3, GALNT2, NLRP2, PSEN1, ZFP36, LOXL2, SELENBP1, NSFL1C, LAS1L, COPB1, COPB2, GLB1L,
POFUT1, SNX17, SNX14, SNX12, CTDSP2, CTDSPL, SMTN, TMEM87A, MAP4K4, MICU1, NEFL, EIF4EBP2, NUMB, PSAT1, SPINT2, SPINT1, MMADHC, EEF1B2, HAX1, LCA5L, PLS3, NELFA, HACL1, GPRASP2, XPO1,
XPO5, XPO6, XPOT, GIT2, SESN1, SESN3, SPARC, BMERB1, NFX1, MSL1, NOLC1, CIRBP, TBL2, TBL3, MED1, TCF4, TCF3, PPP5C, MDN1, AMPD2, RUSF1, PRG2, PRDX6, PRDX4, PRDX3,
PRDX2, PRDX1, MMRN2, ZFX, CD34, CD36, ORMDL1, SEC16A, ZC2HC1C, ACAD9, DEF8, GALC, CSNK2B, ALDH1A1, ALDH1A2, SMARCB1, CEBPD, FXYD6, MAF1, CHTF8, TSC2, GPRC5B, RCN2, RCN1, SELENOH,
RHOC, RHOB, RHOA, SMC4, HIGD1A, TRAF2, ESD, METTL13, METTL17, TMEM184B, PABPN1, POLR1B, POLR1D, DUS1L, NR2F2, ELL3, EBI3, CTTN, EIF2S1, EIF2S3, EIF2S2, TWIST1, MICB, CACUL1, ECHS1,
SHKBP1, ENG, FLT1, PODN, SET, SUGP2, SUGP1, PPP4R1, TMED10, LTBR, MAP3K7, SETD3, SETD5, SETD7, PRSS23, IGHA1, TP53, SRPRB, CTDNEP1, WAC, RBFOX2, FARSB, TLN1, SECISBP2, TMEM167A,
PITRM1, RNASE1, RNASE9, CCDC86, ACRBP, TOMM20, TOP2B, TOP2A, SDC1, SDC2, SNRNP70, RPL37, NUMA1, RPL31, IDH3B, TXNDC12, CNDP2, ENC1, RHEB, EMC8, FLOT1, FLOT2, EMC1, BSDC1, EXOC7,
EXOC5, ANK3, COTL1, CENPO, CENPE, CENPU, CENPT, NET1, DHX38, TRIB2, DHX30, HACD3, NR4A1, BOLA2, NDUFB9, NDUFB5, NDUFB4, MRRF, PHB1, KANSL3, RBM39, SH3GL1, KMT5B, RFPL3S, LYPLA1,
LYPLA2, CYBRD1, SPAG9, SPAG6, P4HB, SPAG5, C6orf89, P4HTM, C12orf43, GABARAP, NPDC1, HIC1, CIZ1, HARBI1, SPON2, SPON1, FTSJ3, FTSJ1, DERL1, FBN2, IGLC1, ITIH5, RAD50, ILRUN, RNF38,
RNF31, INTS7, INTS6, TPP1, MYL6, MYL9, MPP1, MYLK, YME1L1, GORASP2, GORASP1, SUMF2, FNDC3A, SURF4, STK31, DNAAF3, CLEC16A, ASNS, PEG3, MAP2K2, SCAP, ATP5MC3, ATP5MC2, PSMF1, GMPR2,
CSNK2A1, UTP4, LDHC, KDM5A, KDM5B, IFT122, GYS1, CACYBP, PRPS2, CAND1, PRPS1, LUZP6, ASS1, SPPL2B, ATP2A2, FBXL18, GRN
